# gastric emptying

Organism: Gallus gallus
Source: Gene Ontology annotations
Aspect: biological process
Evidence codes: IEA electronic annotation

The process in which the liquid and liquid-suspended solid contents of the stomach exit through the pylorus into the duodenum.

Genes annotated directly (2):
- NPPC (natriuretic peptide C): involved in, IEA
- NPR2 (natriuretic peptide receptor 2): involved in, IEA

Identifier: GO:0035483
Parent terms: is a gastric motility
